Acanthocytosis
Homo sapiens, Enrichr library Rare Diseases GeneRIF ARCHS4 Predictions

Set type: genes associated with a disease
Resource: https://www.ncbi.nlm.nih.gov/gene/about-generif

Genes (200):
MTTP FMO5 CIDEB CUBN RP11-400G3.5 MALRD1 DEFA6 ADGRG7 PRR15L TMEM82 SI TLDC2 NAT2 CDHR2 EPS8L3 HSD17B11 AOC1 TRIM10 FBXO7 KRT20 GBA3 VIL1 MYO1A APOA4 IGF2R
EPCAM AMN SLC46A3 LGALS4 VILL C2 SLC25A37 APOL6 ABCG2 PTPRH TRIM58 SEMA4G CCL15-CCL14 HHLA2 NHERF4 SMLR1 DMBT1 SLC13A2 FAM3B SLC5A12 A1CF HNF4G CCL25 KHK HKDC1
GMDS IL13RA1 SLC5A9 PIM1 AKR7A3 RPS6KA1 DCAF12 OTC NCOA4 PLS1 MAOA USH1C ADIPOR1 SLC15A1 MARCHF8 C17orf78 CDH17 PRAP1 PICALM SDCBP2 HEMGN BAIAP2L2 DPEP1 OLFM4 PLB1
REG3A GPA33 MKRN1 CDHR5 MGAM2 ITLN2 CDX2 NR1I2 PCGF5 AKAP19 TRIM15 MEP1A CCDC68 DPP4 CYP4F12 FGL2 CLRN3 SLC6A19 MISP MOGAT2 CYP2C18 TMEM253 BTNL3 HNF4A TEP1
MUC3A GUCA2B ENPEP ANPEP ADAMDEC1 PLCB3 ISX SLC7A9 PHGR1 TUBAL3 CDX1 TMEM45B TM4SF20 RBP2 ITIH2 ENTPD8 SLC39A5 SLC40A1 TAL1 CREB3L3 MUC13 FABP6 ACOX1 TMIGD1 LRRC66
SMCHD1 TGOLN2 MBNL3 SECTM1 C1orf115 SLC23A1 SELENOP GUCA2A CES2 GK GUCY2C SULT1A2 APOBEC1 MEP1B CLCA1 ZG16 STXBP2 BCL2L1 ACSL5 XPNPEP2 MGAM SLC10A2 UNC5CL KHNYN PLA2G12B
RP11-407N17.3 MUC17 CLDN15 CASP5 FABP2 RIOK3 UGT2A3 SERPINA1 TMBIM1 SLC13A1 PBLD IL22RA1 PPP1R14D DHRS11 PCK2 MALL MPP1 C11orf86 POF1B SLC5A1 CD2AP YOD1 PTPRJ RPS6KA3 DNM2
TSPAN8 SPINK4 DGAT1 NR1H4 STAT6 ALDOB NAALADL1 SORL1 TDP2 KDM7A VNN1 ACE2 LPIN2 ERICH4 ACE CHP2 CYP4F2 ENTPD5 CPO TLN1 ALPI HSD11B2 DEFA5 SLC51B BTNL8
